patterning
Homo sapiens, Harmonizome dataset GeneRIF Biological Term Annotations

Set type: biological term
Association: gene-biological term associations from literature-supported statements describing functions of genes
Measurement: association by literature curation

Genes (47):
- ADGRG1 (adhesion G protein-coupled receptor G1)
- ANTXR1 (ANTXR cell adhesion molecule 1)
- ARAF (A-Raf proto-oncogene, serine/threonine kinase)
- BEST1 (bestrophin 1)
- CHSY1 (chondroitin sulfate synthase 1)
- DLL1 (delta like canonical Notch ligand 1)
- DLX3 (distal-less homeobox 3)
- DLX6 (distal-less homeobox 6)
- EN2 (engrailed homeobox 2)
- EPHA1 (EPH receptor A1)
- FABP1 (fatty acid binding protein 1)
- FGF2 (fibroblast growth factor 2)
- FLNA (filamin A)
- GDF11 (growth differentiation factor 11)
- GLI3 (GLI family zinc finger 3)
- HOXA1 (homeobox A1)
- HOXA13 (homeobox A13)
- HOXA9 (homeobox A9)
- IHH (Indian hedgehog signaling molecule)
- ITGB8 (integrin subunit beta 8)
- KIAA0586 (KIAA0586)
- LFNG (LFNG O-fucosylpeptide 3-beta-N-acetylglucosaminyltransferase)
- LGI1 (leucine rich glioma inactivated 1)
- MEGF8 (multiple EGF like domains 8)
- MIR17 (microRNA 17)
- MTOR (mechanistic target of rapamycin kinase)
- NODAL (nodal growth differentiation factor)
- NOTCH1 (notch receptor 1)
- NOTCH2 (notch receptor 2)
- NPHP3 (nephrocystin 3)
- NRP2 (neuropilin 2)
- OLIG1 (oligodendrocyte transcription factor 1)
- OLIG2 (oligodendrocyte transcription factor 2)
- PARP3 (poly(ADP-ribose) polymerase family member 3)
- PAX9 (paired box 9)
- PCSK5 (proprotein convertase subtilisin/kexin type 5)
- PDX1 (pancreatic and duodenal homeobox 1)
- PHOX2B (paired like homeobox 2B)
- RBM20 (RNA binding motif protein 20)
- RPS6KA3 (ribosomal protein S6 kinase A3)
- SEMA3A (semaphorin 3A)
- SHH (sonic hedgehog signaling molecule)
- SIX3 (SIX homeobox 3)
- SMAD2 (SMAD family member 2)
- TP63 (tumor protein p63)
- VEGFA (vascular endothelial growth factor A)
- ZIC1 (Zic family zinc finger 1)
